Disease: Barth syndrome
Species: Rattus norvegicus
Database: Alliance of Genome Resources disease annotations
Description: A 3-methylglutaconic aciduria that is characterized by dilated cardiomyopathy with endocardial fibroelastosis, a predominantly proximal skeletal myopathy, growth retardation, neutropenia, and organic aciduria, particularly excess of 3-methylglutaconic acid and that has material basis in mutation in the tafazzin gene on chromosome Xq28.
Identifier: DOID:0050476
Synonyms: 3 methylglutaconicaciduria type 2; 3-methylglutaconic aciduria type 2; 3-Methylglutaconicaciduria Type II; 3-methylglutaconic aciduria type II; BTHS; cardioskeletal myopathy-neutropenia syndrome
Parent terms: is a 3-methylglutaconic aciduria; is a X-linked recessive disease; is a congenital heart disease; is a syndrome; is a lipid metabolism disorder; is a Multiple Abnormalities
Evidence codes: IEA electronic annotation

Associated genes (4):
- Fkbp1a (FKBP prolyl isomerase 1A): implicated via orthology, IEA based on Fkbp1a (Mmu)
- Mest (mesoderm specific transcript): implicated via orthology, IEA based on Mest (Mmu)
- Mrs2 (magnesium transporter MRS2): implicated via orthology, IEA based on MRS2 (Sce)
- Tafazzin (tafazzin, phospholipid-lysophospholipid transacylase): implicated via orthology, IEA based on TAFAZZIN (Hsa), TAZ1 (Sce), Tafazzin (Mmu), Taz (Dme), tafaz
